Transcription factor: ZNF66 (zinc finger protein 66)
Species: Homo sapiens
Database: ChEA3 tissue library, skin
Content: genes co-expressed with the factor in samples of this tissue

Co-expressed genes (300):
CELF5, SLC25A48, CD3G, CDKL1, RPS3AP46, AC091493.1, ADRB1, GPR35, GCM1, PPIL6, MYO3B, LRRC37A, TRIM72, HMGN1P14, FAM110D, HTATSF1P1, NIFKP4, SCUBE1, GBP1P1, SUZ12P1, DPP6, RP4-569D19.5, ZNF414, EMX2, RP11-451G4.2,
CELF4, RPS2P45, LRRC4C, MIR9-1HG, SULT1A1, PCNX2, TBR1, USF1, PCDHB1, MMACHC, LMO3, SIAE, SYT12, LLNLF-187D8.1, ABC7-42418200C9.1, DAW1, RHD, SYCP3, C16orf54, EFR3B, SERAC1, ARHGAP44, CFAP157, ZNF688, GDPGP1,
AFMID, FOXB1, HES7, ALG14, ZNF333, KLLN, PGBD4, CNKSR2, CSF2RA, AC008686.1, GRIA4, ANKS4B, MTHFD2P1, CTD-2062F14.2, TMC5, CTC1, PPM1N, CACNA1A, RP11-628J14.1, RP5-928E24.4, SFI1, PCSK6, CRB1, OPRK1, GPLD1,
PPIAL4G, TRIM41, DLX6, DOK2, PIGX, SHOX, RP11-93O17.2, LYPD4, SLC26A4, PCDH17, RSRC1, RP11-350G24.2, CNR2, RPGRIP1, HNF1B, AMER3, AC004386.4, IL1RAPL1, MIA2, RP5-994D16.11, PDE11A, MS4A10, ZSWIM1, BCDIN3D, SLC60A2P1,
STK31, PTGIR, RP11-820K3.2, UBTFL11, GPR85, ZNF578, PCDHGB6, ZNF320, HINT3, C9orf78, MS4A2, ELAVL3, SIX3, H2BC26, ZNF268, RNASEH2B, CACNA1E, UBTFL9, RP11-154D6.2, PDGFA, FBXL17, HIF3A, ANKRD13D, ATP8A2, CAMK2B,
KCNMB1, U2AF1L4, CACNA1D, GNPTAB, FGF8, AC083899.1, MON1B, MDGA2, NOVA1, CNDP1, RP11-113I24.1, CCNC, KCNJ3, PPARA, RP11-354K4.1, RHOXF2B, RP11-43P5.1, TFAP4, CCNDBP1, SPATA4, ZC2HC1C, MYOG, KXD1, PAK5, BTBD7P1,
KLHL30, ZNF483, NOL4, CHST5, SHROOM1, TIMM50, RND1, MARVELD3, ZNF652, DCUN1D3, MRPS16P3, AL133475.1, WI2-2221J1.1, RP11-475F14.1, TRAPPC2P8, RP11-317O24.3, UBDP1, CTD-3093M3.1, RP11-373F14.2, MTND5P22, RP11-5C23.4, TSPY23P, ELOCP12, ELOCP6, CTC-281M20.3,
RP11-651H2.1, RP11-856M7.7, IGHVIII-67-3, RP11-598G2.1, RP5-837O21.8, IGLV3-31, RP4-608O15.4, RP11-27G13.5, RP11-5K16.3, IGLVI-42, KRTAP9-10P, IGHVIII-25-1, RP11-284H12.1, RP4-655C5.7, ELOCP10, ELOCP34, RP11-5P18.11, RP11-373F14.1, RAB9AP5, AC137675.1, AC007967.2, AC009892.2, RP11-726G23.8, CH17-223I5.10, RP11-269M20.2,
IGHVIII-5-1, RP1-81D8.6, AC005176.3, AC097463.2, RP11-413N13.1, USP9YP33, IGHVIII-26-1, GU182338.2, LL22NC03-102D1.16, XXBAC-B33L19.10, USP9YP16, CTD-3216D2.4, DNAJC19P2, USP9YP35, NUP210P2, RP11-586K12.5, GNG5P1, AC017019.1, RP11-56L13.6, REXO1L9P, MRPS18BP1, SLC25A1P2, RP11-529J17.5, IGLVVII-41-1, RP11-468N14.8,
AC137527.2, RP11-147B8.2, RP11-76H14.5, AC098784.1, IGHVII-67-1, RP11-586K12.7, IGHD3OR15-3A, IGHD3OR15-3B, CTD-2057D4.2, AC010518.2, AC010518.3, TRIM60P10Y, RP11-1437A8.2, GU182352.6, RP11-395E19.5, NMTRS-TGA3-1, AL049872.1, GU182353.5, AC005042.1, AC006499.9, AC008622.1, AC009121.1, AC011380.1, AC012363.1, AC016734.1,
AC018902.1, AC022210.1, AC026449.1, AC055866.1, AC063956.1, AC063956.2, AC069499.1, AC073130.2, AC104581.1, AC105009.1, AL138751.1, AL158839.1, AL162426.1, AL356135.1, AP001888.1, CH17-184J24.2, CH17-184J24.3, CH17-184J24.4, CH17-220P3.1, CH17-220P3.2, CH17-220P3.3, CR759815.1, CR847794.1, CT476828.15, CT476828.7,
CT476828.8, GU182339.6, GU182343.5, GU182351.11, GU182354.3, GU182354.5, GU182358.3, IGHD1-1, IGHD1-14, IGHD1-20, IGHD1-26, IGHD1-7, IGHD1OR15-1A, IGHD1OR15-1B, IGHD2-21, IGHD4-11, IGHD4-17, IGHD4-23, IGHD4-4, IGHD4OR15-4A, IGHD4OR15-4B, IGHD5-12, IGHD5-18, IGHD5-24, IGHD5-5
